GO term: beta-glucosidase activity
Species: Rattus norvegicus
Database: Gene Ontology annotations
Description: Catalysis of the hydrolysis of terminal, non-reducing beta-D-glucose residues with release of beta-D-glucose.
Identifier: GO:0008422
Synonyms: beta-D-glucosidase activity; beta-glucoside glucohydrolase activity
Parent terms: is a glucosidase activity
Child terms with annotated genes: steryl-beta-glucosidase activity (2); cellobiose glucosidase activity (1)
Aspect: molecular function
Evidence codes: IBA biological aspect of ancestor; IDA direct assay; IEA electronic annotation; ISO sequence orthology; ISS sequence or structural similarity

Genes annotated directly (4):
- Gba1 (glucosylceramidase beta 1): enables, IEA; ISO
- Gba2 (glucosylceramidase beta 2): enables, ISS; IBA; IEA; ISO
- Gba3 (glucosylceramidase beta 3): enables, IEA; IBA; ISO
- Lct (lactase): enables, IDA (has input cellobiose) PMID:4752949; ISS (has input quercetin 3-O-beta-D-glucopyranoside(1-)); ISS (has input CHEBI:187902); ISS; 11 more
